Organism: Nakaseomyces glabratus CBS 138
Source: Candida Genome Database phenotype annotations

Genes whose perturbation gives this phenotype (1):
- RIB1 (GTP cyclohydrolase II): null, haploid, classical genetics PMID:35308400

Phenotype: resistance to chemicals: decreased (sodium nitrite)
Parent terms: is a resistance to chemicals: decreased
